Phenotype: Abnormal circulating fatty acid concentration
Species: Homo sapiens
Database: Human Phenotype Ontology gene annotations
Description: Any deviation from the normal concentration of fatty acid in the blood circulation.
Identifier: HP:0004359
Synonyms: Abnormal fatty acid level; Abnormality of fatty acid metabolism
Parent terms: is a Abnormal circulating lipid concentration; is a Abnormal circulating monocarboxylic acid concentration
Child terms with annotated genes: Abnormal circulating long-chain fatty-acid concentration (19); Abnormal circulating fatty acid anion concentration (41); Abnormal circulating unsaturated fatty acid concentration (5); Abnormal circulating short-chain fatty acid concentration (1); Increased circulating very long-chain fatty acid concentration (11); Abnormal circulating free fatty acid concentration (11)

Genes with this phenotype in their diseases (2):
- HNF4A (hepatocyte nuclear factor 4 alpha): Congenital hyperinsulinism due to HNF4A deficiency (ORPHA:263455, very frequent)
- ABCD1 (ATP binding cassette subfamily D member 1): Adrenomyeloneuropathy (ORPHA:139399, very frequent); X-linked cerebral adrenoleukodystrophy (ORPHA:139396, frequent)

Further genes annotated to more specific terms (75):
- AKT2 (AKT serine/threonine kinase 2)
- NADK2 (NAD kinase 2, mitochondrial)
- ACADVL (acyl-CoA dehydrogenase very long chain)
- SLC22A5 (solute carrier family 22 member 5)
- DNM1L (dynamin 1L)
- LTC4S (leukotriene C4 synthase)
- PEX19 (peroxisomal biogenesis factor 19)
- PEX26 (peroxisomal biogenesis factor 26)
- PEX12 (peroxisomal biogenesis factor 12)
- HADHA (hydroxyacyl-CoA dehydrogenase trifunctional multienzyme complex subunit alpha)
- MT-TE (mitochondrially encoded tRNA glutamic acid)
- PEX1 (peroxisomal biogenesis factor 1)
- KCNJ1 (potassium inwardly rectifying channel subfamily J member 1)
- BCAP31 (B cell receptor associated protein 31)
- EHHADH (enoyl-CoA hydratase and 3-hydroxyacyl CoA dehydrogenase)
- SLC34A1 (solute carrier family 34 member 1)
- PEX5 (peroxisomal biogenesis factor 5)
- PEX13 (peroxisomal biogenesis factor 13)
- ACADSB (acyl-CoA dehydrogenase short/branched chain)
- MLYCD (malonyl-CoA decarboxylase)
- SCO1 (synthesis of cytochrome C oxidase 1)
- PEX3 (peroxisomal biogenesis factor 3)
- DLD (dihydrolipoamide dehydrogenase)
- PEX14 (peroxisomal biogenesis factor 14)
- TANGO2 (transport and golgi organization 2 homolog)
- DOLK (dolichol kinase)
- ACADM (acyl-CoA dehydrogenase medium chain)
- SLC12A1 (solute carrier family 12 member 1)
- ACAD9 (acyl-CoA dehydrogenase family member 9)
- PHYH (phytanoyl-CoA 2-hydroxylase)
- AMACR (alpha-methylacyl-CoA racemase)
- MCEE (methylmalonyl-CoA epimerase)
- CPT2 (carnitine palmitoyltransferase 2)
- MCCC1 (methylcrotonyl-CoA carboxylase subunit 1)
- KCNJ11 (potassium inwardly rectifying channel subfamily J member 11)
- REPS1 (RALBP1 associated Eps domain containing 1)
- PEX11B (peroxisomal biogenesis factor 11 beta)
- LMBRD1 (LMBR1 domain containing 1)
- ACADS (acyl-CoA dehydrogenase short chain)
- MMP1 (matrix metallopeptidase 1)
- TBXAS1 (thromboxane A synthase 1)
- HNF1A (HNF1 homeobox A)
- PEX10 (peroxisomal biogenesis factor 10)
- AP1S1 (adaptor related protein complex 1 subunit sigma 1)
- GLYCTK (glycerate kinase)
- ABCD4 (ATP binding cassette subfamily D member 4)
- MCCC2 (methylcrotonyl-CoA carboxylase subunit 2)
- PLA2G4A (phospholipase A2 group IVA)
- LMNA (lamin A/C)
- ACAD8 (acyl-CoA dehydrogenase family member 8)
- PEX6 (peroxisomal biogenesis factor 6)
- HADH (hydroxyacyl-CoA dehydrogenase)
- NDUFA2 (NADH:ubiquinone oxidoreductase subunit A2)
- HMGCL (3-hydroxy-3-methylglutaryl-CoA lyase)
- CTNS (cystinosin, lysosomal cystine transporter)
- MMAB (metabolism of cobalamin associated B)
- SLC25A20 (solute carrier family 25 member 20)
- GATM (glycine amidinotransferase)
- NDUFAF6 (NADH:ubiquinone oxidoreductase complex assembly factor 6)
- MMACHC (metabolism of cobalamin associated C)
- PEX2 (peroxisomal biogenesis factor 2)
- COL7A1 (collagen type VII alpha 1 chain)
- ETHE1 (ETHE1 persulfide dioxygenase)
- IVD (isovaleryl-CoA dehydrogenase)
- SLC52A1 (solute carrier family 52 member 1)
- PEX7 (peroxisomal biogenesis factor 7)
- GCDH (glutaryl-CoA dehydrogenase)
- HMGCS2 (3-hydroxy-3-methylglutaryl-CoA synthase 2)
- UCP2 (uncoupling protein 2)
- ABCC8 (ATP binding cassette subfamily C member 8)
- COX16 (cytochrome c oxidase assembly factor COX16)
- HSD17B4 (hydroxysteroid 17-beta dehydrogenase 4)
- SCP2 (sterol carrier protein 2)
- TRMU (tRNA mitochondrial 2-thiouridylase)
- PEX16 (peroxisomal biogenesis factor 16)
